Organism: Candidozyma auris
Source: Gene Ontology annotations
Aspect: biological process
Evidence codes: IEA electronic annotation

Genes annotated directly (1):
- CJI97_003721: acts upstream of or within, IEA

GO term: aspartate metabolic process
The chemical reactions and pathways involving aspartate, the anion derived from aspartic acid, 2-aminobutanedioic acid.
Identifier: GO:0006531
Synonyms: aspartate metabolism
Parent terms: is a amino acid metabolic process; is a dicarboxylic acid metabolic process
